GO term: negative regulation of circadian sleep/wake cycle, wakefulness
Species: Rattus norvegicus
Database: Gene Ontology annotations
Description: Any process that stops, prevents or reduces the frequency, rate or extent of circadian sleep/wake cycle, wakefulness.
Identifier: GO:1904326
Synonyms: down regulation of circadian sleep/wake cycle, wakefulness; down-regulation of circadian sleep/wake cycle, wakefulness; downregulation of circadian sleep/wake cycle, wakefulness
Parent terms: is a regulation of circadian sleep/wake cycle, wakefulness; is a negative regulation of circadian rhythm; is a negative regulation of behavior
Regulates: negatively regulates circadian sleep/wake cycle, wakefulness
Aspect: biological process
Evidence codes: IDA direct assay

Genes annotated directly (2):
- Ptger3 (prostaglandin E receptor 3): involved in, IDA PMID:10923657
- Ptger4 (prostaglandin E receptor 4): involved in, IDA PMID:10923657
